# CPEB1 (human)

Organism: Homo sapiens
Source: Enrichr library TRANSFAC and JASPAR PWMs
Set type: genes with a predicted binding motif of a transcription factor near the promoter
Resource: http://jaspar.genereg.net/html/DOWNLOAD/

Genes (47):
ADIPOQ, AEN, AIFM2, ANKRD26, ANKRD30B, APOC4, ATAD1, BCL2L1, BIK, BRD3, C12orf71, CFLAR, CHIT1, CIITA, DLX2, DMWD, FAM219B, FBL, FBXO11, FBXO7, FLJ22184, GALK1, GAMT, HBG1, IBSP,
IFT54, JAM2, LAMC2, LOC644538, LRTOMT, MMP25, NIBAN2, NOL4L, PTP4A1, RAB27A, SCLY, SFTPD, SLC38A12, TFCP2L1, TLK1, TMPRSS11F, TYW5, UQCR10, ZMYM3, ZNF30, ZNF589, ZNF623
